Organism: Homo sapiens
Source: Harmonizome dataset Sanger Dependency Map Cancer Cell Line Proteomics
Set type: cell line
Association: gene-cell line associations by differential expression of genes across cell lines
Measurement: protein expression by mass spectrometry

Higher abundance (99):
ABHD10 ALPG AMZ2 APOB ARL1 ARL6IP1 ATAD1 BLM BRIX1 CD9 CDCA3 CMAS CWF19L1 DAD1 DAP3 DDB1 DDX21 DDX39A DDX47 DDX50 DDX6 DERL1 DHX15 DNAJB12 DPAGT1
EMG1 FAM3C FASTKD4 FDFT1 GCFC2 GHITM GOLT1B GRPEL1 GTPBP4 HMGA1 IGSF3 IPO8 ITGA6 LAMB2 MTCH2 MTMR11 NACC1 NAT10 NBN NCBP1 NDUFA9 NIP7 NRP2 OAS3 OSBPL8
PCDH1 PDCD6 PDE3A PDS5A PRKDC PRPF8 PSPC1 PUM3 RAB35 RABGAP1L RAD51AP1 RFC5 RPF2 RPL13A RPL15 RPL27 RPL27A RPL3 RPL6 RPL7 RPS9 SAR1A SART1 SF3B1 SF3B3
SFT2D2 SLC25A10 SLC2A1 SLC3A2 SLC6A3 SLC7A5 SLIT1 SNRNP200 SPTLC2 ST14 ST3GAL4 STMN3 SYNGR2 TM9SF2 TMBIM6 TMEM33 TNFRSF6B USP16 VDAC3 WBP11 WDR12 WNK1 XRCC5 YARS2

Lower abundance (99):
QNG1 NOL4 TOM1 PPCDC DNM1P26 NUDT1 TBCC VEZF1 MID1 CHD3 BLOC1S1 IMPDH1 LAMA2 MRI1 CLIP2 BAK1 AKAP13 LYSMD2 MYDGF NONO ZWILCH AKT1S1 EPB41 LDHB PRKCA
EXOC4 SMARCC1 GMPPB FADS2 LANCL1 PCYT1B HIRIP3 TIMM10B PHGDH SMYD5 GMPPA CLU ACTA2 DHX57 NAGA ORC1 TRAFD1 ATP4A GPX8 SPATA16 RAB3GAP2 EXOC3 DES OCRL SYDE1
CRYZL1 GSTZ1 LAMTOR3 PDCL DGKA RPS15 TBC1D20 BASP1 PSMC3IP SRGAP2 CAMK2D UBR7 MAST4 GPR82 LRRC8E CXXC1 ANKS1A TMEM263 PROCR SETMAR APBB1IP PLAU TPP1 PNMA1 MYO9B
CRTC2 TMA7 UPF3B KLHL41 XPNPEP3 CNTRL PGK2 GCLC PHC3 TUBB2A PMVK IFNAR1 PRR3 MAN2B2 CUL2 ZNF292 NLRP1 BRD1 GNAI1 ALDH6A1 DBH PSAT1 DUSP3 NEK9

Set: PA-TU-8902
cell line derived from Pancreatic Carcinoma Tumour (Cell Model Passports, SIDM00455)
Link: https://cellmodelpassports.sanger.ac.uk/passports/SIDM00455
